Organism: Homo sapiens
Source: DSigDB
Evidence: approved drug, PubChem bioassay activity

Targets (15):
- ACHE (acetylcholinesterase (Yt blood group)): IC50 15.551 uM
- ADORA3 (adenosine A3 receptor): IC50 5.701 uM
- AR (androgen receptor): Potency 48.5577 uM
- CYP19A1 (cytochrome P450 family 19 subfamily A member 1): Potency 68.5896 uM
- CYP1A2 (cytochrome P450 family 1 subfamily A member 2)
- CYP2C19 (cytochrome P450 family 2 subfamily C member 19): Potency 12.5893 uM
- CYP2C9 (cytochrome P450 family 2 subfamily C member 9): Potency 5.0119 uM
- CYP3A4 (cytochrome P450 family 3 subfamily A member 4)
- ESR1 (estrogen receptor 1): Potency 61.1306 uM; ER Potency (uM) 61.1306 uM
- HTR2A (5-hydroxytryptamine receptor 2A): IC50 2.118 uM
- HTR2C (5-hydroxytryptamine receptor 2C): IC50 2.371 uM
- KCNH2 (potassium voltage-gated channel subfamily H member 2): Potency 8.9125 uM
- PPARA (peroxisome proliferator activated receptor alpha): IC50 1.0 uM; EC50 2.0 uM; EC50 30.0 uM; EC50 33.5 uM
- SLC6A2 (solute carrier family 6 member 2): IC50 21.408 uM
- SLC6A3 (solute carrier family 6 member 3): IC50 8.633 uM

Compound: fenofibrate
